GBF6 binding targets
Arabidopsis thaliana, Plant Cistrome DAP-seq (O'Malley et al. 2016)

Family: bZIP
Product: G-box binding factor 6
GEO sample: GSM1925776
Assay: DAP-seq on PCR-amplified, unmethylated leaf genomic DNA
Peaks: 1226
Target rule: peak summit from 1,000 bp upstream to 200 bp downstream of the gene start

Genes with a peak near their start (627):
AT4G19550 LHCB6 AT1G46336 CYP71A15 PUB9 AT1G07870 AT1G52855 PRK BRU6 ACYB-2 AT1G15830 AT2G41870 AT2G18540 ABCC5 AT3G47010 AT4G30490 AT1G28280 GPX6 CPI1 BMY3 AT4G25580 AT1G31790 AT1G04560 KAT2 AT1G61240
LHCB4.1 PGAZAT PYRB EPC1 AT1G79160 RBCS1A COR413-PM1 AT1G64020 AT5G13140 AT1G49460 AT1G78020 AT4G01130 PQL3 AT1G53400 AT1G44000 GDPD2 HIT3 SMO1-2 AT1G64010 MAPKKK18 MIOX2 AT1G66890 AT4G08876 AT3G58900 AT1G19394
DAW1 AT2G20670 TAF14 AT3G57540 AT2G20250 COR314-TM2 MIR825 AT4G29950 AT2G33350 AT4G21310 BBX29 DOF4.7 PHS1 AT2G46787 AT1G06120 AT4G24100 AT5G24970 SRF2 AT5G15910 AT1G18310 AT2G40600 AT1G72410 AT4G12370 RBOHB AT5G21940
EDR2 AT5G11560 AT5G50460 AT1G69520 AT2G17680 YLMG2 DMC1 SEN1 AT5G10190 HIRA SQE6 AT1G34420 AT5G59990 FMO AT3G52230 GAPCP-2 AT5G64910 SS1 CYSA TPPG AT4G18090 AT2G44660 AT5G62420 AT1G73580 UXS3
AT1G08170 AT5G19390 PFK2 AT4G33550 STR18 GBF2 HTB9 AT4G03610 PSBP-1 PGM AT5G05250 AT2G24130 AT3G58450 NAMT1 SKIP16 WAKL4 AT1G05805 NF-YC9 AT1G33590 MEB2 CIPK8 HB24 UBC18 PTAC16 AT1G17615
ATS3 PSBR RTNLB13 AT1G14205 DEAR2 AT5G11870 LHB1B2 AT4G16510 AT4G32285 AT2G01580 AT1G73390 AT2G22241 AT3G42380 AT1G13820 AT4G33980 AT5G64970 SSP5 AT3G52220 AT3G57890 AT1G13640 RPA70C AT3G07480 RPS15AD AT5G45700 AT4G16550
AT3G49830 ENDO5 AT3G03626 AT4G17540 ERF2 AT4G15620 AT5G35380 SRG3 AT3G51990 AT1G52220 AT3G44400 AT4G02005 AT5G65370 AHG1 FLA18 PSAE-2 PIP5K6 BIP3 AT2G01010 SS3 AT2G36030 TEM1 SIP1 RDR1 AT5G18340
AT4G21260 AT3G21460 AT1G11230 PCAP1 AT2G28200 TROL AT3G21600 AT3G26935 ASN1 AT3G61826 AT1G67855 ETFQO DAL1 PRK1 AT3G03620 TBL19 AT1G23205 AT1G23710 AT3G56140 AT5G52990 AT3G07470 AT5G66770 AT5G24940 AT2G28940 AT1G62420
AT4G25660 GRP2B HEME2 AT1G11480 AT5G02811 AT1G69252 AT3G51890 UBC16 AT1G21975 MGT7 AT3G27360 DUF6 EIF4A-2 AT3G23080 AT1G63880 AT4G33560 CIPK15 AT4G33905 AT5G66050 AT5G47920 AT4G14620 AT5G40340 AT5G42570 AT3G29720 AT5G45660
CTF18 ERD2 AT5G17750 MYB105 MYB97 AT4G36600 AT1G24580 AT1G53620 BAM4 AT1G16290 AT4G16180 AT4G19130 AT5G61190 AT1G18460 CYCP2;1 OTP81 PSBO2 ZFHD1 AT5G47930 AT1G74840 AT1G08890 AT3G06750 AGO1 NAD-ME2 AT2G47640
AT2G43240 AT3G16175 AT4G22820 AT4G20250 CALS1 AT4G30500 VAMP712 MAPKKK16 AT3G20170 MRPL11 CNX1 AT2G43390 BBX27 SBPASE SDH2-1 AT5G66660 AT2G18876 AT2G24550 AT5G13100 AT4G18335 BOR5 AT5G53030 AT2G07981 DREB2C LPR1
AT3G46020 AT4G19190 DIN10 AFB4 AT4G29610 AT2G38152 AT3G56360 AT3G19035 MIPS2 BOA Lhca6 GBSS1 AT1G75730 AT5G47190 AT5G15948 AT4G24480 AT5G26840 ZIFL2 ATK1 CYCT1;2 AT4G02940 AT3G28430 AT1G53025 PAP24 BBX30
AT2G18010 HPR AGL41 CYP81D4 AT4G13840 AT5G45840 CRR3 NAC089 AT5G02580 AT5G28060 AT2G18340 AT1G19000 AT5G40290 TLP-3 SNRK2.7 AT2G18360 TTL UMAMIT11 AT4G29905 HTB11 PSAL UGE1 CLE27 TOC132 ALG3
UGT73B4 ZKT WRKY47 AT3G01572 CPK15 SDG14 AT1G03520 AT1G70480 AT5G45690 AT2G01023 CNI1 AT2G14510 AGT3 WRKY8 AT2G42650 AT1G78230 AT3G57020 AT1G07280 TRM34 DHDPS1 AT4G11210 AT4G00085 ENODL11 AtS40-3 UBC32
VHP2;2 AT2G01920 AT1G15320 BAM1 AT5G55950 ABCI21 AT5G57100 AT5G55045 BZIP60 AT5G03406 ANTR2 GLYI7 MCCA MSL2 AT2G47780 AT1G09520 AT4G03340 AT1G20890 AT5G09940 AT4G18080 AT1G77370 ATCSA-1 AT3G21371 AT1G52990 H2AXA
AT2G40860 BGLU44 WOX4 PIF4 SHM4 RAB1A TET3 SPD1 AT3G46630 AT3G03790 UNE11 AT1G03440 SKIP1 AT3G13310 CAT2 AT5G07170 COR27 LTO1 NAC019 TAT7 APPR6 CLT1 AT4G09620 AT5G64170 AT2G37290
PRR7 AT5G39350 NAC053 AT3G14160 AT2G42640 AT4G14720 NAC062 TBL36 AT4G40011 AT3G29230 AT4G03150 AT3G47341 LHB1B1 ATZW10 smB MIR172b NPR3 PRN AT3G14067 CYP71B34 RAB1C AT3G59200 AT1G50732 NF-YA1 PRR9
FUT4 AT1G18270 KUP3 AT2G21040 PCL1 AT3G49540 FIB SFH12 KCO5 ECA4 AT3G53040 PSAH2 AT5G16120 AT4G16190 AT5G16110 SWEET10 AT2G01600 AT1G21510 AT1G55590 NYC1 TSPO AT4G10730 GH9B16 CYP97A3 AT5G10340
SHL1 WRKY51 AT2G34950 AT5G52980 ARP5 AT5G55580 AT3G13510 AT1G63290 AT1G16790 AT3G09550 ASG4 AT5G24980 AT5G58400 PLPB PSB28 AT1G05785 ACR1 AT1G69890 AT3G57970 MSH4 AT5G44860 AT3G56370 CESA10 AT3G10415 AT1G72510
AGL44 ARL AT4G18920 AT4G01670 PSBQA AT3G50850 AT4G36820 AT5G45630 RHL2 AT4G14622 AT2G22080 PDIL2-2 AT1G12451 AT1G19880 AT3G61670 AT2G43120 PYR6 LHCA4 AT3G61260 CLPP5 AT3G47020 AT1G19140 TPPH AT5G64180 AT1G31150
CDC6 AT3G05460 AT3G51980 MIR867 AT1G21326 AT3G28590 AT2G21030 AT1G58265 SPHK2 ETP1 BBD1 AT3G06590 AT2G02103 CAM2 AT5G43770 MRL1 AT1G15330 YCF37 AT2G05430 AT1G63860 AT5G02025 AT2G19210 AT4G19140 AT3G22090 MGH3
AT1G23040 AT4G16500 AT3G09540 AT4G12680 GTE7 SKP2B NET2C AT4G00695 RIBA3 STY1 AT2G19410 ARF19 AT2G01900 AT2G36670 AT3G16990 ABCF2 eIF4E3 NTL8 AT2G15695 MEF20 AT2G01554 AT1G18320 PEX12 AT2G37470 ERF15
AFP3 MAN7 AT4G32670 AT4G26450 AT3G01570 AT1G19396 HAOX2 AT5G15950 SNOR37-2 BRG2 IPP1 AT4G16660 AT4G21926 PYL7 AT4G34840 XTH6 GLN1;5 SDG11 AT5G17233 AT5G67460 AT5G23890 AT3G56350 AT5G03400 GRF3 MIOX1
GLYI4 AT3G46720 AT3G58440 MC4 AT1G56220 AT2G25460 AT2G18370 AT5G52950 SYN2 ATG8E AT3G20340 ABCI19 AT1G27990 AT1G61370 SCPL49 AT2G46640 AT4G08270 AT3G42160 AT3G03290 GolS10 AT3G18350 AT5G17460 AGP2 AT1G48860 AT3G03680
AT2G41710 PHO2 AT1G73885 AT4G18940 AT5G54540 PSBX MIR158b RSH3 SNRK2.3 AT2G08986 PSB29 PSAE-1 AT3G19030 AT5G52960 AT4G22592 PAA2 AGL92 KICP-02 AT5G18850 AT1G12600 BETA-TIP AT5G59740 UMAMIT2 AT3G61930 AT3G27025
HSA32 ATAF1
